# tic

Organism: Homo sapiens
Source: Harmonizome dataset GeneRIF Biological Term Annotations
Set type: biological term
Association: gene-biological term associations from literature-supported statements describing functions of genes
Measurement: association by literature curation

Genes (27):
WNT1, DNAJC13, NANOG, STAT3, BRCA1, NOTCH1, TNNT2, CYP11B2, PSD4, TNNI3, UBA1, OFCC1, SLC6A3, UBC, IHH, DRD4, TPH2, MRPL3, SHH, CD24, HSPD1, DHH, BRCA2, TNNC1, BTBD9,
CD44, HCN4
